Pathway: glycine biosynthesis from threonine
Species: Saccharomyces cerevisiae
Database: YeastCyc, ConsensusPathDB

Genes (1):
- GLY1 (threonine aldolase GLY1)
